Organism: Caenorhabditis elegans
Source: WormEnrichr library GO Biological Process 2018
Set type: genes annotated to a Gene Ontology biological process

Genes (33):
- arr-1 (Beta-arrestin arr-1)
- clk-1 (NADPH-dependent 3-demethoxyubiquinone 3-hydroxylase, mitochondrial)
- cng-3 (Cyclic nucleotide-binding domain-containing protein)
- dab-1 (PID domain-containing protein)
- daf-15 (Raptor N-terminal CASPase-like domain-containing protein)
- daf-22 (Non-specific lipid-transfer protein-like 2)
- der-2 (Derlin-2)
- dhs-28 (Ketoreductase domain-containing protein)
- dss-1 (putative 26S proteasome complex subunit dss-1)
- grk-2 (G protein-coupled receptor kinase 2)
- hlh-14 (Helix-loop-helix protein 14)
- hpl-1 (Chromobox protein homolog hpl-1)
- hpl-2 (Chromobox protein homolog hpl-2)
- kin-29 (Serine/threonine-protein kinase kin-29)
- lon-1 (Protein lon-1;SCP domain-containing protein)
- mboa-6 (Lysophospholipid acyltransferase 5)
- mca-3 (Calcium-transporting ATPase)
- mcd-1 (Modifier of cell death)
- ncr-1 (NPC intracellular cholesterol transporter 1 homolog 1)
- nhx-2 (Na(+)/H(+) exchanger protein 2)
- peb-1 (FLYWCH-type zinc finger-containing protein peb-1)
- pept-1 (Peptide transporter family 1)
- rad-8 (Reticulon-4-interacting protein 1, mitochondrial)
- rbd-1 (RRM domain-containing protein)
- sig-7 (Peptidyl-prolyl cis-trans isomerase sig-7)
- sma-2 (Dwarfin sma-2;MH2 domain-containing protein)
- sma-4 (Dwarfin sma-4;MH2 domain-containing protein)
- sma-5 (Mitogen-activated protein kinase sma-5;Protein kinase domain-containing protein)
- swsn-1 (SANT domain-containing protein;SWI/SNF complex subunit SMARCC2;SWIRM-assoc_1 domain-containing protein)
- tax-4 (Cyclic nucleotide-gated channel)
- tax-6 (Serine/threonine-protein phosphatase 2B catalytic subunit)
- trr-1 (Transcription-associated protein 1)
- unc-104 (Kinesin-like protein unc-104)

Gene list: positive regulation of growth (GO:0045927)
